PMC10967338__F5
Homo sapiens, Harmonizome dataset PFOCR Pathway Figure Associations 2024

Allosteric inhibition of Aurora-A kinase by the vNAR-D01 intrabody (Pathway Figure Optical Character Recognition, )

Study: PMC10967338
Link: https://pfocr.wikipathways.org/figures/PMC10967338__F5.html
Set type: pathway
Association: protein-pathway associations extracted from figures in published literature
Measurement: association by literature curation

Genes (14):
AURKA, BAX, BRCA1, BRCA2, CLDN1, CTNNB1, EGF, EGFR, GSK3B, MDM2, RAD51, STAT3, TBX2, TPX2
